GO term: synaptic cleft
Species: Caenorhabditis elegans
Database: Gene Ontology annotations
Description: The narrow gap that separates the presynaptic and postsynaptic membranes, into which neurotransmitter is released.
Identifier: GO:0043083
Parent terms: is a cellular anatomical structure; part of extracellular region
Aspect: cellular component
Evidence codes: IDA direct assay; IEA electronic annotation

Genes annotated directly (3):
- ace-1 (Acetylcholinesterase 1): located in, IEA
- ace-3 (Carboxylic ester hydrolase): located in, IEA
- casy-1 (Calsyntenin C-terminal domain-containing protein;Secreted calsyntenin-1): is active in, IDA PMID:29529030 | located in, IEA
